Organism: Rattus norvegicus
Source: DrugCentral

Targets (4):
- Adra1a (adrenoceptor alpha 1A): pIC50 5.72; gpcr
- Adra1b (adrenoceptor alpha 1B): pKi 6.299; gpcr
- Pgrmc1 (progesterone receptor membrane component 1): pIC50 6.793; membrane receptor
- Htr1a (5-hydroxytryptamine receptor 1A): pIC50 5.97; gpcr

Compound: cinnarizine
